# Sumo (Small ubiquitin like modifier)

Organism: Drosophila melanogaster
Source: TransmiR v3, ChIP-seq

Level 1: binding at a predicted promoter (81):
dme-bantam dme-mir-10 dme-mir-1001 dme-mir-1003 dme-mir-1005 dme-mir-1009 dme-mir-1013 dme-mir-10404 dme-mir-11 dme-mir-11182 dme-mir-14 dme-mir-2279 dme-mir-2281 dme-mir-2282 dme-mir-2283 dme-mir-2493 dme-mir-2496 dme-mir-2497 dme-mir-252 dme-mir-276a dme-mir-277 dme-mir-278 dme-mir-279 dme-mir-281-1 dme-mir-281-2
dme-mir-2a-1 dme-mir-2a-2 dme-mir-2b-1 dme-mir-2b-2 dme-mir-306 dme-mir-308 dme-mir-315 dme-mir-317 dme-mir-318 dme-mir-34 dme-mir-3644 dme-mir-4913 dme-mir-4914 dme-mir-4942 dme-mir-4943 dme-mir-4944 dme-mir-4948 dme-mir-4949 dme-mir-4952 dme-mir-4954 dme-mir-4955 dme-mir-4956 dme-mir-4962 dme-mir-4964 dme-mir-4968
dme-mir-4971 dme-mir-4972 dme-mir-4974 dme-mir-4975 dme-mir-4978 dme-mir-4981 dme-mir-4983 dme-mir-4985 dme-mir-7 dme-mir-79 dme-mir-8 dme-mir-92a dme-mir-92b dme-mir-9371 dme-mir-9379 dme-mir-9382 dme-mir-9384 dme-mir-9385 dme-mir-9388 dme-mir-954 dme-mir-965 dme-mir-966 dme-mir-967 dme-mir-986 dme-mir-988
dme-mir-994 dme-mir-995 dme-mir-996 dme-mir-998 dme-mir-9b dme-mir-9c
